# MAP2K5 (mitogen-activated protein kinase kinase 5)

Organism: Homo sapiens
Source: KEA3, GTEx.coexp library
Content: genes co-expressed with the kinase across GTEx samples

Co-expressed genes (300):
DUSP28, ILRUN, PINK1, COPS5, C19orf47, ASB2, UBAC1, HIF1AN, SLC25A12, MYPN, DYNC1LI1, WDTC1, CACNG1, BOD1, COPS8, TMOD4, LBX1, LRRC28, BRF2, RPL3L, CHCHD3, C18orf21, ART3, PSMD7, RAB12,
ZNF16, SMIM2-IT1, ZYG11B, RTN2, SRRD, ART1, FAM50B, RPP25L, PPP2R5D, PTGES3L, PCMT1, KLHL41, PPP3CB, CCDC28B, NEU3, KAT14, RPUSD3, RBM18, FARS2, MECR, DUSP13B, RYR1, DGCR6, NDUFS4, ANO5,
POPDC3, PYGM, CAV3, STUB1, FXR2, XTBD1, CUTC, NAA30, ENDOG, PRKRA, HOXC8, PEX12, SLC4A1AP, CHCHD4, COPS4, P2RX6, TXLNB, TOB1-AS1, CCDC127, UQCC6, MRM3, TAF3, ELP3, DNAJB6, SPRYD7,
MTNAP1, MACROD1, MRPL38, SAMM50, POPDC1-AS1, TERF2, RPAP1, CACNG6, ERCC4, CNOT4, COPS3, PRKAB2, COQ6, NBAS, ZKSCAN2, PSMD4, NABP2, C11orf68, PLPP7, RNF123, CFAP61, EEF1A2, SENP8, NRAP, EMC6,
ALKBH5, DUSP26, THAP11, AP4S1, CLTCL1, MRPS17, FKBP3, C22orf39, NFU1, RWDD2B, MRPS30, METTL22, SUCLA2, TRMT1L, PDE4DIP, KLHL27, C15orf61, SIRT4, RITA1, NFE2L1, HOXC10, VPS33A, SLC25A26, LRRC47, USP25,
KPNA3, CEP63, PITPNA-AS1, MRPL37, SDAD1P1, BCAS3, LCMT1, ENO3, THAP4, C10orf71, KBTBD4, SNAP47, ASH2L, FHL3, PHKG1, ZNF106, COQ8A, PDHX, PSMB5, RPUSD4, ASB10, EMC3, VPS4A, TOLLIP-DT, SEMA6C,
REXO4, SLC35E4, NTAQ1, SESN1, ZER1, EIF3C, LIAS, ANKRD23, VPS72, PDK2, COA8, MAPK12, ORC3, ZRANB3, SNAPC5, GNPAT, CCDC43, TMEM38B, DCAF6, TAF6, C1orf50, PHF20, LYSMD1, CAMLG, MTLN,
LRRC20, TRIM54, ZFYVE9, SH3BGR, USP13, DVL1, TATDN1, EIF2B3, UBL7, PRKAG1, BCL2L13, COG8, PROB1, MNAT1, CACNB1, ASB16, ZCWPW2, GRSF1, PFKM, KBTBD12, MRPS9, DYM, CYB5R1, PRKN, UBE3A,
AIMP2, UBFD1, TADA2B, CHRNB1, PTCD2, LSM14B, RPTOR, CDNF, PDCD2L, MCAT, ZNF843, PPID, MRPS33, ST3GAL3, TMEM242, TMEM11, DET1, TRDN, MYL6B, NDUFAF1, GTPBP8, GID4, GBX1, ZDHHC4, FEM1A,
PRECSIT, MRPL10, LMOD3, CKM, ANKRD39, PGM1, FAM161B, NTMT1, ZC3HC1, ASB8, URB1-DT, WBP4, JSRP1, SCHIP1, MYPOP, SIX4, TRIM32, KCNJ11, SGF29, EXOC4, TBC1D17, ADSL, TRIM52-AS1, UBR3, FMC1,
ZBED8L, ZNF777, SNUPN, UBE2QL1, POLR2I, TMEM38A, UBE2D4, CUL2, HOXC9, CACNA2D1, ECPAS, BABAM1, HSF2, ACVR2B-AS1, RP9, ATG9A, MRPS24, ABRAXAS1, STX8, DPY19L2P3, CAND2, STRIT1, FXR1, COX10, MRPL36,
CAP2, RPP14, OPTN, MRPL9, RAPSN, RAD23A, SMIM26, ZRANB1, LRRC2, PSMC1, UBE2D3-AS1, UBE4B, SMIM20, FAF1, MAPDA, GYG1, ZSCAN21, STAC3, MYOZ1, PREP, HOXC-AS1, FAHD2B, TAF12-DT, BTBD1, TIMM29
